Organism: Homo sapiens
Source: Enrichr library Virus-Host PPI P-HIPSTer 2020
Set type: human proteins that interact, or are predicted to interact, with a virus or viral protein
Resource: http://phipster.org/

Genes (23):
ELAVL1, TP53, FN1, RBFOX2, SUMO1, CD8A, SQSTM1, VCAM1, TRIM28, SRC, SREK1, GRB2, APP, NPM1, LARP7, STAT1, EGFR, STAT3, PFAS, CTNNB1, SUMO2, B2M, ESR1

Gene list: Human adenovirus 46 ORF5(6)
